Pathway: Bupropion_degradation
Species: Homo sapiens
Database: PANTHER Pathway, Enrichment Map gene sets
Identifier: P05729

Genes (1):
- CYP2B6 (cytochrome P450 family 2 subfamily B member 6)
